# TOLLIP

Organism: Homo sapiens
Source: Harmonizome dataset Pathway Commons Protein-Protein Interactions
Set type: interacting protein
Association: protein-protein associations from low-throughput or high-throughput protein-protein interaction data
Measurement: association by data aggregation

toll interacting protein. This gene encodes a ubiquitin-binding protein that interacts with several Toll-like receptor (TLR) signaling cascade components. The encoded protein regulates inflammatory signaling and is involved in interleukin-1 receptor trafficking and in the turnover of IL1R-associated kinase. [provided by RefSeq, Aug 2011] (NCBI Entrez Gene Database, 54472)

Genes (115):
ABCB6, ANKRD13A, APEH, ATXN1, BHLHE40, BIRC2, CAV1, CCDC124, CCNA2, CDK3, CHD6, CLGN, CSN1S1, CSN2, CSTF1, DAZAP2, DHX30, DHX9, DIABLO, DICER1, DZIP3, EBNA1BP2, EDC4, EIF2AK2, EIF6,
ELAVL1, FARSA, FARSB, FTH1, FTSJ3, GGA1, GGA2, GGA3, GNL3, GTPBP4, H1-2, HERPUD1, HNRNPC, HNRNPCL1, IFRD1, IL1R1, IL1RAP, IRAK1, IRAK2, IRAK3, IRAK4, ITCH, KCTD17, LDB1, LYAR,
MAGED1, MAP1LC3A, MAPK14, MOV10, N4BP2, NBR1, NEDD4L, NMI, NOC3L, NOP2, NOP53, NRF1, NT5DC2, ODAM, OXR1, PABPC4, PALD1, PEG10, PINK1, PPP1CC, PRKRA, PURA, RAC1, RBFOX2, RBPMS,
RCAN1, RHOXF2, RLIM, SEPTIN1, SETDB1, SMAD7, SNX8, SQSTM1, SSB, STAU1, STAU2, STK11IP, TARBP2, TBX3, TCAF1, TGFBR1, TLR2, TLR3, TLR4, TLR9, TOM1, TOM1L1, TOM1L2, TOP1, TRAF3,
TRAF6, TRIP6, UBC, UBD, UGGT1, UNC93B1, VPS29, VPS35, WRNIP1, XIAP, XRN2, ZBTB16, ZFTRAF1, ZHX1, ZNF346

Link: http://www.ncbi.nlm.nih.gov/gene/54472
